Disease: coronary aneurysm
Species: Danio rerio
Database: Alliance of Genome Resources disease annotations
Description: Abnormal balloon- or sac-like dilatation in the wall of CORONARY VESSELS. Most coronary aneurysms are due to CORONARY ATHEROSCLEROSIS, and the rest are due to inflammatory diseases, such as KAWASAKI DISEASE.
Identifier: DOID:3362
Synonyms: Aneurysmal lesion of coronary artery; aneurysm of coronary vessels; arteriovenous aneurysm of coronary vessels; Coronary Aneurysms
Parent terms: is a Coronary Disease; is a heart aneurysm
Evidence codes: IEA electronic annotation

Associated genes (3):
- adipoqa (adiponectin, C1Q and collagen domain containing, a): marker via orthology, IEA based on ADIPOQ (Hsa)
- adipoqb (adiponectin, C1Q and collagen domain containing, b): marker via orthology, IEA based on ADIPOQ (Hsa)
- mmp30 (matrix metallopeptidase 30): implicated via orthology, IEA based on MMP12 (Hsa)
